microRNA set: PRKRIP1
Species: Homo sapiens
Database: miEAA, NPInter mature

microRNAs (12):
hsa-miR-1229-3p hsa-miR-149-3p hsa-miR-152-3p hsa-miR-212-5p hsa-miR-216a-3p hsa-miR-3064-3p hsa-miR-331-3p hsa-miR-338-3p hsa-miR-339-5p hsa-miR-3681-3p hsa-miR-532-3p hsa-miR-6504-3p
